Compound: LACTULOSE
Species: Homo sapiens
Database: DGIdb

Targets (4):
- TNF (tumor necrosis factor): NCI
- FCGR3B (Fc gamma receptor IIIb): NCI
- FCGR3A (Fc gamma receptor IIIa): NCI
- CSF2 (colony stimulating factor 2): NCI
